bile duct carcinoma
Homo sapiens, Harmonizome dataset DISEASES Text-mining Gene-Disease Association Evidence Scores

A bile duct cancer that has_material_basis_in abnormally proliferating cells derives_from epithelial cells. (Human Disease Ontology, DOID_4897)

Set type: disease
Association: gene-disease associations from automated text-mining of biomedical literature
Measurement: association by text-mining

Genes (449):
KRT7, PPFIBP2, AFP, MUC1, KRT20, KRT19, MUC2, MUC5B, TP53, KRAS, NRAS, HRAS, ALPG, ALPP, ALPL, S100P, CLTC, GPC3, CDH1, PTPRE, PTGS2, SHC3, AKT1, EGFR, MUC6,
ERBB2, CCND1, CDX2, MET, ROS1, SMUG1, ANXA8L1, ASPH, MUC4, IDH1, MMP9, PROM1, BTC, IL6, ALB, MMP7, S100A4, GOPC, BAX, KRT8, PCNA, OSBPL7, IDH2, VEGFC, GGT2P,
BICC1, MBD2, SPATA20, CASP3, GOT1, SHC2, FBN2, STAT3, CDKN2A, TFF1, CDH2, NCAM1, GOT2, TDRD5, SHTN1, DCAF12, TMC5, METAP2, SMAD4, BIRC5, PGRMC1, NR1H4, GGT1, CTSL, PTEN,
TMEM11, CTSF, SDCBP2, FSCN1, ZSCAN18, RASSF1, GLIPR2, CD24, NEK2, EBAG9, SLC29A1, SAV1, ANXA8, NOTCH1, FSCN3, EZH2, EPCAM, RECK, HDGF, BLVRB, TOB2, MDM2, MTOR, RNF17, ZNF135,
TFF2, CYP1A2, FSCN2, MMP2, AHR, TNFSF10, ABCB4, RPSA, OSBPL8, INTS9, HOXB7, PCCA, F2, CALM3, CALM2, BCL2L1, DNAH1, VEGFA, CALM1, ASXL1, NEK8, ABCC3, SFN, NAE1, FAR2,
MIR21, CD44, BMI1, COX6CP4, SLC22A1, RNGTT, RASGEF1A, CCT6A, OSBP2, RHOC, CDKN1B, GNAT3, PDCD4, CD34, MSLN, SMYD3, L1CAM, ABCC2, RABGAP1L, FASLG, BUD23, CTNNB1, PBK, PIK3CA, XIAP,
MARCKS, ABCB1, CES1, RUNX3, TNC, OPCML, WNT2, LGALS1, NPY1R, CLDN4, LGALS3, PRKAR2B, MLH1, AMBRA1, SYP, DPYD, ERBIN, UBE2M, LAPTM4B, CDH17, BCL2, GNAS, NTM, RAC1, ABCG2,
TDRD1, SPRR2A, CXXC1, TACC3, NAT1, CCNB1, TYMP, ERRFI1, WNT3, ANXA5, TGFBR2, DAPK1, MUC7, CEACAM6, IL12A, KIF18A, TYMS, AHCYL1, CIP2A, PER1, H3-7, RPLP2, MAP3K2, ABCB11, UBA3,
H3-3B, H3-3A, SLC7A6, FHIT, OGG1, ST3GAL4, MT1M, TWIST1, TSPAN2, MGAT4B, GSTO1, CYP1A1, RAD51AP1, PSMD10, MIR95, HGF, TIMP2, S1PR2, CASP8, AKAP3, ABCC1, PRKAR1A, CLEC3A, PTHLH, HPCAL1,
VHL, CLEC2B, EIF2AK3, CHGA, IGF2, ITIH1, CXCL3, EIF3A, RAC3, GLI1, MIR221, FHL1, FGFR4, NEUROG1, PARP1, WTAP, TGFB1, TFF3, PDGFD, CLEC10A, ANXA10, FGGY, ZHX2, MGAT4A, CCL15,
SLC7A5, CHST4, CKAP4, CAPG, LOXL2, SLC38A1, ORM2, FUT3, CHFR, AQP1, YAP1, TNF, CXCL12, PSMC6, PGAM1, IRX6, TERT, SFRP1, AGR3, MUTYH, KRT9, MTNR1A, CDK6, COPS5, TNFRSF10A,
MDK, F2RL1, SUZ12, SCTR, TEP1, MUC16, GSTA3, GOLM1, GSTA2, GSTA4, HIF1A, MAPK13, MIR146A, FKBP9, GSTA1, GRN, ENPP3, FKBP7, CASP4, PER3, HOXA1, NOTCH2, ANXA4, VSIG4, FKBP3,
NOTCH2NLA, OVGP1, TSPAN1, RRM1, MAPK3, SCG3, PTER, FGFR2, MIB1, LYVE1, EIF4E, ABCC11, PER2, HOXA2, MAL2, EREG, FKBP6, SPP1, ST3GAL3, OSBP, LIPA, PTGES, CFLAR, KLB, ANXA2,
DNMT1, PLAU, KRT17, USP14, ANXA1, MTA1, IRX3, ITGA2, IL2, CASP9, CLDN10, ENO1, SLC5A7, SLC5A5, CXCR4, MUC13, KIF2C, NUDT1, GPR55, RAB11A, MKI67, PXN, MSH2, HPGD, NKX2-1,
GPRC5A, CEACAM8, CKS2, CKS1B, EPS8, JUN, EFNB2, SMO, SALL4, EIF4EBP1, PLK3, CEACAM1, ROBO2, ARID1A, MAP3K8, ERBB3, WWOX, S100A6, SCRT1, SDC1, ELOB, GPR17, PDLIM7, MTSS1, LHB,
MGAT3, MGAT5, DCT, KRT5, ST6GAL1, ACTA1, CYP4V2, MIXL1, PLAAT4, TBX1, RB1, PTH, HCCS, GSTO2, IGF1R, CDO1, TNFRSF9, DLK1, NTHL1, FOXP3, PEBP1, ENO2, CHRM3, TCF4, RCC1,
CALB2, MARS1, NCOA1, FXYD3, HMGA1, UGT2B11, SLC43A2, MAGEA3, CLDN18, BMX, CDKN1C, RPS6KB2, ETS1, CXCL5, UGT2B4, FABP5, RERE, CA10, HOMER1, ANKK1, RGMB, COX5A, TRIM37, BGN, KIT,
TPH1, CAPNS1, MIR214, MPIG6B, CDKN2B, PCYT1A, MIR22, TYRO3, SDHB, ROBO1, CEACAM5, NGF, ERCC1, EHF, FAXDC2, PTK7, IVL, LAMC2, CLDN11, CAV1, CD151, DEFB1, IGF2BP3, RNF43
